Set: pd1
Species: Homo sapiens
Database: Harmonizome dataset GeneRIF Biological Term Annotations
Set type: biological term
Association: gene-biological term associations from literature-supported statements describing functions of genes
Measurement: association by literature curation

Genes (42):
AKT1, BATF, BTLA, CCL17, CCL22, CD160, CD244, CD274, CD276, CD28, CD4, CD8A, CSNK2A1, CTAG1B, CTLA4, CXCL13, CXCR5, FOXP3, HAVCR2, HLA-A, HLA-B, ICOS, IFNA1, IFNG, IL10,
IL17A, IL23R, IL6, IL7R, LAG3, MAPK14, PDCD1, PDCD1LG2, PTEN, SOCS1, SPATA2, STAT1, STAT2, STAT3, TLR4, TNF, ZAP70
